Organism: Homo sapiens
Source: miEAA, GO Annotations indirect mature

microRNAs (169):
hsa-miR-30a-5p, hsa-miR-4436b-3p, hsa-miR-2277-5p, hsa-miR-6732-5p, hsa-miR-4467, hsa-miR-93-3p, hsa-miR-6833-3p, hsa-miR-4447, hsa-miR-548as-3p, hsa-miR-4488, hsa-miR-4518, hsa-miR-134-3p, hsa-miR-7108-3p, hsa-miR-223-3p, hsa-miR-766-5p, hsa-miR-100-3p, hsa-miR-744-5p, hsa-miR-3616-3p, hsa-miR-6817-3p, hsa-miR-548e-5p, hsa-miR-513a-3p, hsa-miR-5698, hsa-miR-620, hsa-miR-34a-5p, hsa-miR-7113-5p,
hsa-miR-1251-5p, hsa-miR-664b-3p, hsa-miR-6071, hsa-miR-544a, hsa-miR-1908-5p, hsa-miR-34c-5p, hsa-miR-148a-3p, hsa-miR-449a, hsa-miR-130a-3p, hsa-miR-4723-5p, hsa-miR-4441, hsa-miR-128-1-5p, hsa-miR-4729, hsa-miR-5090, hsa-miR-6785-5p, hsa-miR-4778-3p, hsa-miR-6835-3p, hsa-miR-3149, hsa-miR-6775-5p, hsa-miR-6883-5p, hsa-miR-449b-5p, hsa-miR-5589-5p, hsa-miR-3150a-3p, hsa-miR-7110-3p, hsa-miR-6738-3p,
hsa-miR-29b-1-5p, hsa-miR-570-3p, hsa-miR-892c-5p, hsa-miR-7849-3p, hsa-miR-5193, hsa-miR-1270, hsa-miR-6875-3p, hsa-miR-7111-5p, hsa-miR-567, hsa-miR-6809-3p, hsa-miR-4753-3p, hsa-miR-324-5p, hsa-miR-6805-5p, hsa-miR-3615, hsa-miR-423-5p, hsa-miR-4749-3p, hsa-miR-615-5p, hsa-miR-6895-3p, hsa-miR-335-5p, hsa-miR-6754-5p, hsa-miR-7843-5p, hsa-let-7i-5p, hsa-miR-6735-5p, hsa-miR-4697-5p, hsa-miR-130b-5p,
hsa-miR-4531, hsa-miR-136-5p, hsa-miR-10b-5p, hsa-miR-663a, hsa-miR-6873-3p, hsa-miR-129-5p, hsa-miR-218-5p, hsa-miR-3184-5p, hsa-miR-6787-5p, hsa-miR-152-3p, hsa-miR-9-3p, hsa-miR-506-5p, hsa-miR-128-2-5p, hsa-miR-6763-5p, hsa-miR-26b-5p, hsa-miR-939-5p, hsa-miR-5693, hsa-miR-3151-5p, hsa-miR-4731-5p, hsa-miR-6879-5p, hsa-miR-185-5p, hsa-miR-4644, hsa-miR-675-3p, hsa-miR-199a-5p, hsa-miR-6845-3p,
hsa-miR-425-5p, hsa-miR-6784-5p, hsa-miR-664a-3p, hsa-miR-4270, hsa-miR-133a-5p, hsa-miR-5192, hsa-miR-627-3p, hsa-miR-24-3p, hsa-miR-3175, hsa-miR-1915-5p, hsa-miR-4716-3p, hsa-miR-6870-5p, hsa-miR-4667-3p, hsa-miR-3180-3p, hsa-miR-1343-5p, hsa-miR-579-3p, hsa-miR-4659b-3p, hsa-miR-513c-3p, hsa-miR-3606-3p, hsa-miR-6825-5p, hsa-miR-4733-5p, hsa-miR-4659a-3p, hsa-miR-299-5p, hsa-miR-4632-5p, hsa-miR-6828-3p,
hsa-miR-6816-5p, hsa-miR-1324, hsa-miR-6796-5p, hsa-miR-1306-5p, hsa-miR-1247-3p, hsa-miR-6841-3p, hsa-miR-2681-5p, hsa-miR-6818-3p, hsa-miR-138-5p, hsa-miR-1266-5p, hsa-miR-6131, hsa-miR-4768-5p, hsa-miR-6781-5p, hsa-miR-3180, hsa-miR-5696, hsa-miR-6074, hsa-miR-211-3p, hsa-miR-183-5p, hsa-miR-1237-5p, hsa-miR-4472, hsa-miR-6794-5p, hsa-miR-135b-5p, hsa-miR-6742-5p, hsa-miR-3196, hsa-miR-155-5p,
hsa-miR-593-3p, hsa-miR-4469, hsa-miR-8068, hsa-miR-517-5p, hsa-miR-3692-5p, hsa-miR-5003-3p, hsa-miR-671-5p, hsa-miR-6749-3p, hsa-miR-502-5p, hsa-miR-4728-5p, hsa-miR-149-3p, hsa-miR-1470, hsa-miR-942-5p, hsa-miR-4306, hsa-miR-4307, hsa-miR-491-5p, hsa-miR-576-5p, hsa-miR-4263, hsa-miR-297

microRNA set: sensory organ development (GO:0007423)
